# DNA damage response

Organism: Gallus gallus
Source: Gene Ontology annotations
Aspect: biological process
Evidence codes: IBA biological aspect of ancestor; IDA direct assay; IEA electronic annotation; ISS sequence or structural similarity

Any process that results in a change in state or activity of a cell (in terms of movement, secretion, enzyme production, gene expression, etc.) as a result of a stimulus indicating damage to its DNA from environmental insults or errors during metabolism.

Genes annotated directly (6):
- BCL6 (BCL6 transcription repressor): involved in, IEA; ISS PMID:15577913
- BRAT1 (BRCA1 associated ATM activator 1): involved in, IEA; IBA
- MCM8 (minichromosome maintenance 8 homologous recombination repair factor): involved in, IDA PMID:22771115; IEA
- MCM9 (minichromosome maintenance 9 homologous recombination repair factor): involved in, IDA PMID:22771115; IEA
- MSL2 (MSL complex subunit 2): involved in, IDA PMID:23874665; IEA
- TIPIN (TIMELESS interacting protein): involved in, IEA; IBA

Genes annotated directly: involved in, IEA (123):
A0A8V0Z9W4, A0A8V0ZGA5, A0A8V1A9M9, ABL1, ACER2, ALKBH8, APC, APLF, ATAD3B, ATF2, ATM, ATR, BCCIP, BCL2, BCLAF1, BIRC8, BLM, BOD1L1, BRCA1, BRCA2, BRE, C11orf54, CBX1, CBX3, CBX5,
CENPS, CIB1, DCUN1D5, DDB1, DDX11, DGCR8, ENDOG, FANCL, FBXO31, FBXO45, FBXO5, FOXO1, FOXP1, GCNA, GFI1, GLTSCR2, H2AX, HERC2, HPF1, INO80, INTS3, LRRC27, MAPK15, MAPKAPK2, MBD4,
MCM10, METTL3, MORC1, MSH6, MYC, NABP1, NABP2, NBN, NEIL1, NEIL2, NFAT5, NFATC2, NKX3-1, NRDE2, NSMCE1, NSMCE4A, PAK1, PARP1, PCLAF, PHF13, PMAIP1, PMS2, POLB, POLK, POLQ,
PPP1R36, PRKDC, PSEN1, RAD17, RAD18, RBBP6, RBX1, REV1, REV3L, RFWD3, RNF168, RNF169, RNF8, RPA1, SETX, SIRT4, SKIV2L2, SMARCAL1, SMC6, SPRTN, STK38, STXBP4, TANK, TAOK1, TIMELESS,
TOPBP1, TOPORS, TP73, TRAIP, TRIM28, UBE2B, UBE2T, UBQLN4, UBR5, UFL1, USP16, VAV3, VCPIP1, WAC, WDR76, WRN, XRCC5, YAP1, YY2, ZBTB38, ZBTB40, ZC3H12A, ZRANB3

Genes annotated directly: involved in, IBA; IEA (20):
- CCDC170 (coiled-coil domain containing 170)
- BAZ1B (bromodomain adjacent to zinc finger domain 1B)
- CDKN2AIP (CDKN2A interacting protein)
- STK11 (serine/threonine kinase 11)
- SIRT1 (sirtuin 1)
- APBB1 (amyloid beta precursor protein binding family B member 1)
- CGAS (cyclic GMP-AMP synthase)
- OTUB1 (OTU deubiquitinase, ubiquitin aldehyde binding 1)
- SMG1 (SMG1, nonsense mediated mRNA decay associated PI3K related kinase)
- VRK1 (VRK serine/threonine kinase 1)
- KIN (Kin17 DNA and RNA binding protein)
- CUL4A (cullin 4A)
- PLK3 (polo like kinase 3)
- OARD1 (O-acyl-ADP-ribose deacylase 1)
- NEK4 (NIMA related kinase 4)
- PAXIP1 (PAX interacting protein 1)
- SUSD6 (sushi domain containing 6)
- SLF1 (SMC5-SMC6 complex localization factor 1)
- HELB (DNA helicase B)
- CHD1L (chromodomain helicase DNA binding protein 1 like)

Genes annotated directly: involved in, IEA; ISS (8):
CIP2A, RIF1, TAOK3, HMCES, FBXO18, NPAS2, INIP, DTL

Genes annotated directly: involved in, ISS; IEA (4):
RAD51, WDR48, USP47, RAD51AP1

Genes annotated directly: involved in, IBA (20):
- SHPRH (SNF2 histone linker PHD RING helicase)
- VRK2 (VRK serine/threonine kinase 2)
- IGHMBP2 (immunoglobulin mu binding protein 2)
- CSNK2A2 (casein kinase 2 alpha 2)
- CHCHD6 (coiled-coil-helix-coiled-coil-helix domain containing 6)
- FANCI (Fanconi anemia complementation group I)
- CDKN1A (cyclin dependent kinase inhibitor 1A)
- CUL4B (cullin 4B)
- PPP4R3A (protein phosphatase 4 regulatory subunit 3A)
- VRK3 (vaccinia related kinase 3)
- UBA7 (ubiquitin-like modifier activating enzyme 7)
- SLF2 (SMC5-SMC6 complex localization factor 2)
- FANCF (Fanconi anemia, complementation group F)
- POLE3 (DNA polymerase epsilon 3, accessory subunit)
- ETAA1 (Ewing tumor associated antigen 1)
- FANCG (Fanconi anemia complementation group G)
- POLL (DNA polymerase lambda)
- HELZ2 (helicase with zinc finger 2)
- UBA6 (ubiquitin like modifier activating enzyme 6)
- PPP4R3B (protein phosphatase 4 regulatory subunit 3B)

Genes annotated directly: involved in, ISS (9):
CCND1, TOP2A, MRE11, RBM24, MASTL, TP53, USP10, CHEK1, SAMHD1

Further genes annotated to more specific terms (297):
A0A8V0WZG9, A0A8V0X2U7, A0A8V0X4X9, A0A8V0X4Y2, A0A8V0X772, A0A8V0XIN7, A0A8V0XJM7, A0A8V0XKC1, A0A8V0XL70, A0A8V0XUV6, A0A8V0XVJ6, A0A8V0ZC85, A0A8V1AF36, ABRAXAS1, ACTR5, ACTR8, ADPRHL2, AEN, AKTIP, ALKBH1, ALKBH2, ALKBH3, AP5Z1, APTX, ASCC3,
ASTE1, ATRIP, ATRX, BACH1, BAK1, BARD1, BCL2L1, BCL2L10, BOK, BRCC3, BRD9, BRIP1, CASP2, CDIP1, CDK1, CDK2, CDK5RAP3, CENPX, CEP63, CHD4, CHEK2, CHRNA4, CLOCK, CLSPN, COMMD1,
CRADD, CRIP1, CRIP2, CSNK2A1, CTPS1, DCLRE1A, DCLRE1B, DCLRE1C, DDB2, DDIT4, DDX1, DMAP1, DMC1, DNA2, DNTT, DONSON, DOT1L, DTX3L, DYRK2, E2F1, E2F7, EEPD1, EIF2AK4, ELOF1, EME1,
EME2, EP300, EP400, EPHA2, ERCC3, ERCC4, ERCC5, ERCC6, ERCC6L, ERCC6L2, ERCC8, EXD2, EXO1, EYA1, EYA3, FAAP100, FAAP24, FAN1, FANCA, FANCB, FANCC, FANCD2, FANCE, FANCM, FEN1,
FIGNL1, FIRRM, FMR1, FNIP2, FOXM1, FTO, FZR1, GEN1, GRB2, GTF2H1, GTF2H2, GTF2H3, GTF2H5, HDAC3, HDGFRP2, HELLS, HELQ, HIC1, HIC2, HINFP, HIPK2, HSF2BP, HTATSF1, HTRA2, HUS1,
IKBKE, INTS7, KDM1A, KDM2A, KMT5B, LIG1, LIG3, LIG4, LOC101748706, LOC424727, LOC424919, MAD2L2, MAPK14, MBTPS1, MC1R, MCL1, MCM2, MCM3, MCM4, MCM6, MDM2, MEIOC, MGME1, MGMT, MLH1,
MMS19, MMS22L, MNAT1, MPG, MPND, MRNIP, MSH2, MSH3, MTA1, MUTYH, MYO6, NAIF1, NDRG1, NEIL3, NEK11, NHEJ1, NIPBL, NIPBLZ, NME3, NPM1, NSMCE2, NTHL1, NUCKS1, OGG1, OTUD4,
PALB2, PARK7, PARP3, PARP9, PAXX, PCNA, PCYT2, PIF1, PLK1, PML, PMLL, PMS1, POLA1, POLD1, POLD3, POLD4, POLE, POLE2, POLG, POLH, POLN, POLR2I, PPP1CA, PRIMPOL, PRPF19,
PSMD14, RAD1, RAD21, RAD21L1, RAD23A, RAD23B, RAD50, RAD51B, RAD51C, RAD51D, RAD52, RAD54B, RAD54L, RAD9A, RAD9B, RBBP8, RDM1, RECQL, RECQL5, REXO4, RFC1, RFC2, RFC3, RFC4, RFC5,
RINT1, RMI1, RMI2, RNF138, RPA2, RPA3, RPS27L, RPS6KA6, RRM1, RRM2, RRM2B, RTEL1, SDE2, SESN2, SETD2, SFN, SFR1, SGF29, SLX4, SMARCA5, SMARCAD1, SMC5, SMCHD1, SMUG1, SNW1,
SPATA22, SPO11, SYCP1, TDG, TDP1, TDP2, TERF2, TERF2IP, TEX264, TFAP4, TICRR, TIPRL, TMEM109, TNFRSF1B, TNKS1BP1, TOP3A, TOP3B, TP53BP1, TRIAP1, TRIP13, TRRAP, TSNAX, TTF2, UACA, UBE2V1,
UBE2V2, UIMC1, UNG, UPF1, USP28, USP45, UVRAG, UVSSA, WDHD1, WRNIP1, XNDC1N, XPA, XPC, XRCC2, XRCC3, XRCC4, XRCC6, YQAJDC, ZFYVE26, ZGRF1, ZMYND8, ZSWIM7

Identifier: GO:0006974
Synonyms: cellular DNA damage response; cellular response to DNA damage stimulus; response to genotoxic stress
Parent terms: is a cellular response to stress
Child terms with annotated genes: DNA repair (292); DNA damage tolerance (22); intrinsic apoptotic signaling pathway in response to DNA damage (42); signal transduction in response to DNA damage (93); telomere maintenance in response to DNA damage (9); DNA repair-dependent chromatin remodeling (17); broken chromosome clustering (2)
